# common cold

Organism: Homo sapiens
Source: Rat Genome Database disease ontology annotations
Evidence codes: IDA direct assay; IEP expression pattern; ISO sequence orthology

An upper respiratory tract disease which involves inflammation of the mucous membranes of the nose, throat, eyes, and eustachian tubes with watery then purulent discharge. This is an acute contagious disease caused by rhinoviruses, human parainfluenza viruses, human respiratory syncytial virus, influenza viruses, adenoviruses, enteroviruses, or metapneumovirus.

Genes annotated directly (18):
- IL4 (interleukin 4): ISO PMID:20644177
- TSLP (thymic stromal lymphopoietin): IEP PMID:28471975
- CXCR2 (C-X-C motif chemokine receptor 2): ISO PMID:19864593
- IL1RN (interleukin 1 receptor antagonist): IDA PMID:18279051; IEP PMID:10358201
- IL33 (interleukin 33): IEP PMID:28471975
- CX3CL1 (C-X3-C motif chemokine ligand 1): IDA PMID:20696083
- CXCL8 (C-X-C motif chemokine ligand 8): treatment, IEP PMID:28343401
- CXCL5 (C-X-C motif chemokine ligand 5): IEP PMID:12751040
- CXCL10 (C-X-C motif chemokine ligand 10): IEP PMID:15764644
- ALOX5AP (arachidonate 5-lipoxygenase activating protein): IEP PMID:11865407
- IFNA2 (interferon alpha 2): treatment, IDA PMID:6381610
- PRDX5 (peroxiredoxin 5): IEP PMID:18219526
- IL10 (interleukin 10): IDA PMID:20696083
- CXCL1 (C-X-C motif chemokine ligand 1): IEP PMID:20395558
- IL1A (interleukin 1 alpha): IEP PMID:10358201
- IL1B (interleukin 1 beta): IEP PMID:7734976
- DEFB4A (defensin beta 4A): IEP PMID:15034083
- ALOX5 (arachidonate 5-lipoxygenase): IEP PMID:11865407

Identifier: DOID:10459
Synonyms: acute coryza; acute nasopharyngitis; acute rhinitis; Acute viral rhinopharyngitis; Catarrh; Catarrhs
Parent terms: is a Enterovirus Infections; is a Respiratory Tract Infections; is a upper respiratory tract disease
